exo-alpha-sialidase activity
Macaca mulatta, Gene Ontology annotations

Catalysis of the hydrolysis of alpha-(2->3)-, alpha-(2->6)-, alpha-(2->8)-glycosidic linkages of terminal sialic residues in oligosaccharides, glycoproteins, glycolipids, colominic acid and synthetic substrates.

Identifier: GO:0004308
Parent terms: is a alpha-sialidase activity
Aspect: molecular function
Evidence codes: IBA biological aspect of ancestor; IEA electronic annotation

Genes annotated directly: enables, IBA; IEA (4):
NEU1, NEU2, NEU3, NEU4
